FERD3L (Fer3 like bHLH transcription factor)
Homo sapiens, ChEA3 tissue library, urinary

Content: genes co-expressed with the factor in samples of this tissue

Co-expressed genes (300):
GU182352.6, KIR2DS3, KIR2DL5A, GU182360.3, KIR2DL5B, KIR3DP1, IL1R2, MT1B, KIR3DL2, KIR2DP1, IGFL2, GU182355.5, DCN, OLAH, GALNT15, SLC7A2, RIPOR2, CCDC68, SLC15A5, TREM1, AL078584.1, CCDC33, RP11-314A15.3, RP1-229K20.5, RP11-38O23.7,
KRTAP19-3, CH17-124M20.1, SGPP2, GEMIN8P2, TREML3P, MARK2P13, MZT1P2, CDRT15L2, RP11-1079J22.1, SESN1, RP11-1415C14.4, RP11-312J18.7, ENPP7P4, MT1A, NANOGP9, DNER, PRIM2, GLULP5, RP11-1305N21.3, RP11-497H16.7, ABHD5, TREML4, SIAH1, HMGB3P8, MTCYBP1,
PRR16, ITGA7, TPTE2P5, RP11-161P17.2, RP11-419L9.1, KRT17P2, CTD-2547E10.3, RP11-206L10.8, RP11-19H6.1, RP11-67H24.1, AC007064.29, ZNF736P3Y, CST13P, RP11-177B4.1, RP11-505O17.1, KCNN2, CTC-490E21.12, TRBV1, ARHGEF25, AC009947.2, RP11-1109M24.12, IGHV3-30-2, AC007322.3, SMIM1, OR8J1,
AP000567.27, RAC1P6, AC004076.9, RP1-172I22.1, STMN1P2, IGKV2D-23, MAOA, RP11-1021N1.1, HSD17B2, HS3ST2, P2RX1, PLA2G10, ODAD1, ACTR3BP1, KRTAP2-5P, RP11-321E2.12, CMKLR2, CCDC54, TSPY13P, KATNIP, KAT8, DES, RP11-98J23.2, GRAMD4P1, RP11-955H22.4,
SGCA, ZNF727, RARRES2P9, CTD-2547E10.6, RP11-241F15.7, CFD, ARGFXP1, ZNF485, GUSBP9, ZBED1, RP11-62L10.1, TLR2, ARMC2, ADAMTSL4, GOLGA2P9, IRAK3, RAB44, FBXL22, SMTN, ATP7B, OR5G5P, JPH2, RAB37, TSPY11P, TTBK2,
TSPY25P, CTB-50E14.5, DNM1P47, RP1-85D24.2, KDM8, RARRES2P10, DYNC1I1, HMCN2, CD6, MICA, LELP1, MAS1LP2, ATP5PD, OR6C4, AC010141.4, NOBOX, TUT7, C14orf93, ABHD17AP7, CTD-2369P2.10, RP11-248C1.3, SLC25A1P4, PRMT8, SPATA31E3P, AC013461.1,
ADAMTS2, IGHVIII-26-1, SLC29A4P2, RP11-598G2.1, RGS9, CHST2, PLEKHM2, KNOP1P1, MRGPRF, PID1, SAMD13, SLC38A5, RP11-746M1.2, RP11-109F19.1, RP11-443C10.3, PGM5, RP11-432M8.20, IGHV3-50, SLC31A2, ZNF624, FKBP5, OR10K1, FXNP1, AC016991.1, POPDC2,
NRSN1, ACYP2, HAND2, LPAR1, PRMT7, PELI3, HMGA1P7, OR4Q2, PSD, PHLDB3, RP11-17M15.2, RARRES2P6, PPP3CC, ROS1, IFT43, AC004987.10, TTLL1, FBXO46, KRTAP19-4, TAS2R16, IGHVIII-67-3, CU104787.1, ASAH2B, ARHGAP10, RP4-717M23.2,
RP11-24P24.1, RP11-241F15.5, AC034198.7, MOSMO, OSBPL10, CNN2P7, TBX20, CADM3, RP11-428P16.2, CBX1P5, YRDCP3, ADAMTS17, RP13-379L11.3, SAPCD2P2, RP11-417P24.1, VN1R33P, DUX4L33, FBXO9, ANAPC2, LMOD1, COX6B1P7, NBPF5P, LILRB5, CIDEC, CSPG4P10,
RP11-433C9.3, OR7E101P, CSPG4, RP11-1166P10.6, SLCO1B3, OR11H1, SVIL2P, RCL1, RP11-545J16.1, RP11-403I13.4, RP5-944M2.4, AMY1B, KIZ, RBAK-RBAKDN, SDHAP1, DLX5, ADAM7, SVIL, VIPR2, CNN1, MYL9, SHLD2P3, SERTM2, ZRANB1, OR6N1,
RP11-1281K21.1, AP3B2, GUSBP6, AC013269.5, STARD5, OR6C6, IRX1P1, RP11-741G21.1, DIRC3, RP5-1116H23.1, EGFR, KRT8P47, RPS4XP12, CCDC69, CCDC60, IFNWP2, RP11-231C14.6, RP11-72M10.5, AC241585.1, RP11-15B24.3, RAB27B, FBXO31, AL135791.1, ACVR2A, PNLIPRP3,
AC005779.2, RP4-777O23.3, OR8T1P, AC087499.9, CACNA1C, AL365273.1, NRG2, RP11-144G6.13, CEACAM20, OR5AP2, ADM, DEFB109A, ACSM4, RP11-179A10.3, KRT18P60, CSPG4P5, TRIM35, LMAN1L, OR7G15P, RP11-434H6.2, KIR3DL1, RP11-231I13.2, RP11-529I21.2, RP11-250H24.2, NUP210P3
